Gene set: large cytoplasmic granules early emb WBPhenotype:0001082
Species: Caenorhabditis elegans
Database: WormEnrichr library Phenotypes WormBase 2018
Set type: genes associated with a phenotype

Genes (53):
abi-1 attf-2 C36B1.14 C40H5.8 capg-2 cdc-5L cel-1 cpsf-2 cpsf-4 cyp-31A2 ddx-23 dli-1 dut-1 eftu-2 emb-21 emb-23 emb-28 F33D11.10 glp-1 gop-2 hel-1 hmg-3 hpo-41 knl-3 lrg-1
lrr-1 mesp-1 mog-4 npl-4.1 npl-4.2 npp-1 nud-1 pid-3 pri-1 prp-4 prp-9 ptr-2 pygl-1 rars-1 rbmx-2 rfc-3 rnr-1 rnr-2 rpb-11 rpb-3 skp-1 sluh-7 sna-2 spd-5 syf-1
taf-5 unc-37 vrk-1
